Organism: Candida tropicalis MYA-3404
Source: Gene Ontology annotations
Aspect: molecular function
Evidence codes: IEA electronic annotation

Genes annotated directly (1):
- ADE6: enables, IEA

GO term: phosphoribosylformylglycinamidine synthase activity
Catalysis of the reaction: N(2)-formyl-N(1)-(5-phospho-D-ribosyl)glycinamide + L-glutamine + ATP + H2O = 2-(formamido)-N(1)-(5-phospho-D-ribosyl)acetamidine + L-glutamate + ADP + 2 H+ + phosphate.
Identifier: GO:0004642
Parent terms: is a carbon-nitrogen ligase activity, with glutamine as amido-N-donor
